GO term: myosin II complex
Species: Xenopus laevis
Database: Gene Ontology annotations
Description: A myosin complex containing two class II myosin heavy chains, two myosin essential light chains and two myosin regulatory light chains. Also known as classical myosin or conventional myosin, the myosin II class includes the major muscle myosin of vertebrate and invertebrate muscle, and is characterized by alpha-helical coiled coil tails that self assemble to form a variety of filament structures.
Identifier: GO:0016460
Parent terms: is a myosin complex
Aspect: cellular component
Evidence codes: IEA electronic annotation; ISS sequence or structural similarity

Genes annotated directly (4):
- limch1.L (LIM and calponin homology domains 1 L homeolog): part of, ISS
- myh10.S (myosin, heavy chain 10, non-muscle S homeolog): part of, IEA
- myh11.L (myosin heavy chain 11 L homeolog): part of, IEA
- myh11.S (myosin heavy chain 11 S homeolog): part of, IEA
